ventricular hypertrophy
Homo sapiens, Harmonizome dataset GWASdb SNP-Phenotype Associations

Enlargement of the cardiac ventricular muscle tissue with increase in the width of the wall of the ventricle and loss of elasticity. Ventricular hypertrophy is clinically differentiated into left and right ventricular hypertrophy. (Human Phenotype Ontology, HP_0001714)

Link: http://jjwanglab.org/gwasdb/gwasdb2/gwasdb2/go_trait/HP:0001714
Set type: phenotype
Association: gene-phenotype associations by manual GWAS curation
Measurement: genetic association by data aggregation from genome-wide association and other genetic association studies

Genes (58):
RYR1, LMNTD2, DYNC2H1, WWOX, CNKSR3, LDLRAD3, EXT1, PAIP2B, ZNF204P, RBMS3, FBXL18, DYSF, SCN11A, MARCHF1, AKAP6, TDP2, DNAJC7, SHISA9, ARMC2, NCAM2, APCDD1L, CTNNA3, NRP1, KCNB2, CALCR,
SCARA3, SOX5, DPYD, EPB41L4A, SLC35F3, MCTP2, SEZ6L, LOC145845, BMERB1, NELL1, ROBO2, PPP6R1, XDH, CHN2, PPARD, ERBB4, PLCG2, CDHR5, MPZL1, LINC02873, SPATA17, LHFPL3, RASSF8, CDH18, TMEM258,
GLRX3, PSORS1C3, DCDC2, COL25A1, KCNIP4, FHIT, LIN7A, FADS2
